Delayed Bone Ossification MP:0000060
Mus musculus, Enrichr library MGI Mammalian Phenotype Level 4 2024

Set type: genes associated with a phenotype
Resource: http://www.informatics.jax.org/

Genes (83):
Fgfr3 Prdm5 Crebbp Foxc1 Zfhx4 Tmco1 Col1a1 Tab1 Ryr1 P3h1 Smpd3 Irf6 Sp3 Fuz Mmp14 Dlx5 Gdf5 Plk2 Mgat2 Dhrs3 Usp1 Cbfb Gli2 Pole3 Pax8
Mmp9 Gja1 Dmp1 Lmnb1 Wnt5a Prrx1 Evc Cilk1 Twsg1 Itgb1bp1 Hells Prlr Igf2 Phf20 Runx3 Fgf18 Casp3 Igf1r Nfix Gsk3b Tshr Bmp7 Pkdcc Flnb Ndst1
Nipbl En1 Mia3 Hspg2 Slc34a1 Mmp13 Lnpk Utf1 Tent5a Casr Runx2 Cdkn1c Mir140 Npr3 Dusp6 Chuk Rpl29 Lrp5 Csgalnact1 Lrp6 Fgfr2 Pappa Pds5b Pex7 Megf8
Gskip Bmpr2 Igf1 Ror2 Hoxd13 Erf Fgf9 Aff3
